Organism: Bos taurus
Source: Gene Ontology annotations
Aspect: biological process
Evidence codes: IEA electronic annotation

Genes annotated directly (1):
- CIDEA (cell death inducing DFFA like effector a): involved in, IEA

Further genes annotated to more specific terms (3):
- DFFA
- G3N0R6
- IL6 (interleukin 6)

GO term: regulation of apoptotic DNA fragmentation
Any process that modulates the frequency, rate or extent of apoptotic DNA fragmentation.
Identifier: GO:1902510
Synonyms: regulation of DNA catabolic process during apoptosis; regulation of DNA catabolism during apoptosis; regulation of DNA fragmentation involved in apoptotic nuclear change; regulation of endonucleolytic DNA catabolic process involved in apoptosis
Parent terms: is a regulation of DNA catabolic process
Regulates: regulates apoptotic DNA fragmentation
Child terms with annotated genes: negative regulation of apoptotic DNA fragmentation (2); positive regulation of apoptotic DNA fragmentation (1)
